Organism: Homo sapiens
Source: Harmonizome dataset Pathway Commons Protein-Protein Interactions
Set type: interacting protein
Association: protein-protein associations from low-throughput or high-throughput protein-protein interaction data
Measurement: association by data aggregation

Genes (225):
AAK1, ABL1, ABL2, ACOX3, ACTB, ACTN4, ACVR1, ACVR1B, ACVR1C, ACVR2A, ADAM28, ADCK1, ADK, AFF4, AHRR, ALDOA, ALPK3, ANAPC5, ANAPC7, ANP32A, ANXA2, AP2A1, AP2B1, AP2M1, ARAF,
ATAD3B, ATF2, ATM, ATP5F1A, ATP5F1B, ATP5F1C, AURKA, AURKB, AZI2, BAMBI, BMP10, BMP2, BMP2K, BMP6, BMP7, BMPR1A, BMPR1B, BRAF, BRD3, BRD4, BTK, C2CD5, CAD, CAMK2B, CAMK2D,
CAMK2G, CAMKK2, CCNH, CDK1, CDK12, CDK2, CDK5, CDK7, CDK9, CER1, CLK1, COQ8A, CSK, CSNK1A1, CSNK1D, CSNK1E, CSNK1G3, CSNK2A1, CSNK2A2, CSNK2B, DCK, DCTPP1, DDR1, DOK1, DOK2,
DYRK1A, EIF2AK1, EIF2AK4, EIF3J, ENG, EPHA2, EPHA7, EPHB1, EPHB2, EPHB4, ERBIN, FER, FGFR1, FKBP1A, FRK, FRYL, FSTL1, FYN, G3BP1, GAK, GAPVD1, GDF11, GDF2, GDF5, GFPT1,
GRAMD1A, GSK3A, GSK3B, HCK, HIPK1, HRAS, HRNR, HSP90AA1, HSP90AB1, IGSF1, INHBA, INHBB, INHBC, INPPL1, JAK1, JAK2, KIT, LEFTY1, LEFTY2, LIMK1, LIMK2, LSM14A, LYN, MAP2K2, MAP3K11,
MAP3K2, MAP3K3, MAP3K4, MAP3K7, MAP3K7CL, MAP4K2, MAP4K5, MAPK1, MAPK14, MAPK3, MAPK6, MAPK8, MAPK9, MARK2, MARK3, MARK4, MELK, MLLT1, MNAT1, MSTN, MTOR, NCK2, NEK11, NEK9, NLK,
NQO2, NRAS, NTRK1, PAK4, PDE4A, PDHA1, PDPK1, PEG10, PIP4K2C, PKMYT1, PKN1, PKN3, PLK4, PRKAA1, PRKAB1, PRKAB2, PRKCA, PRKCB, PRKCD, PRKCQ, PRKD2, PRKDC, PTK2, PTK2B, PTK6,
PTPN18, RIPK2, RPS6KA1, RPS6KA2, RPS6KA3, RRAS, SACK1A, SEC16A, SHC1, SIK2, SIK3, SLK, SMAD1, SMAD2, SMAD3, SMAD5, SMAD6, SMAD7, SMAD9, SNX1, SNX2, SNX6, SPEG, SRC, SRRM2,
SSB, STK16, SYK, SYNJ2BP, TANK, TAOK1, TAOK3, TBK1, TBKBP1, TEC, TESK2, TGFBR1, TGFBRAP1, TMEM94, TMX1, TNFRSF14, TNIK, TNK1, TNK2, TTN, TUBA1B, TYK2, ULK3, WEE1, YES1

Gene set: ACVR2B
activin A receptor, type IIB. Activins are dimeric growth and differentiation factors which belong to the transforming growth factor-beta (TGF-beta) superfamily of structurally related signaling proteins. Activins signal through a heteromeric complex of receptor serine kinases which include at least two type I (I and IB) and two type II (II and IIB) receptors. These receptors are all transmembrane proteins, composed of a ligand-binding extracellular domain with cysteine-rich region, a transmembrane domain, and a cytoplasmic domain with predicted serine/threonine specificity. Type I receptors are essential for signaling; and type II receptors are required for binding ligands and for expression of type I receptors. Type I and II receptors form a stable complex after ligand binding, resulting in phosphorylation of type I receptors by type II receptors. Type II receptors are considered to be constitutively active kinases. This gene encodes activin A type IIB receptor, which displays a 3- to 4-fold higher affinity for the ligand than activin A type II receptor. [provided by RefSeq, Jul 2008] (NCBI Entrez Gene Database, 93)
Link: http://www.ncbi.nlm.nih.gov/gene/93
